Organism: Canis lupus familiaris
Source: Gene Ontology annotations
Aspect: molecular function
Evidence codes: IBA biological aspect of ancestor; IEA electronic annotation

Genes annotated directly (3):
- ACVR1B: contributes to, IEA
- ACVR2B: enables, IBA; IEA
- ACVR2A: enables, IEA

Further genes annotated to more specific terms (3):
ACVR1, BMPR2, TGFBR2

GO term: activin receptor activity
Combining with activin and transmitting the signal from one side of the membrane to the other to initiate a change in cell activity. Activin is one of two gonadal glycoproteins related to transforming growth factor beta.
Identifier: GO:0017002
Synonyms: activin-activated receptor activity
Parent terms: is a transmembrane receptor protein serine/threonine kinase activity
Child terms with annotated genes: activin receptor activity, type I (3); activin receptor activity, type II (1)
